Organism: Xenopus laevis
Source: Alliance of Genome Resources disease annotations
Evidence codes: IEA electronic annotation

Associated genes (2):
- tusc3.L (tumor suppressor candidate 3 L homeolog): implicated via orthology, IEA based on TUSC3 (Hsa)
- tusc3.S (tumor suppressor candidate 3 S homeolog): implicated via orthology, IEA based on TUSC3 (Hsa)

Disease: autosomal recessive intellectual developmental disorder 7
An autosomal recessive intellectual developmental disorder that has material basis in homozygous mutation in the TUSC3 gene on chromosome 8p22.
Identifier: DOID:0081183
Synonyms: intellectual developmental disorder 22; INTELLECTUAL DISABILITY, AUTOSOMAL RECESSIVE 7; mental retardation, autosomal recessive 22; mental retardation, autosomal recessive 7; MRT22; MRT7
Parent terms: is a autosomal recessive intellectual developmental disorder
